DNER
Homo sapiens, miEAA, NPInter mature

microRNAs (46):
- hsa-miR-196a-3p
- hsa-miR-539-5p
- hsa-miR-1178-3p
- hsa-miR-4307
- hsa-miR-200a-3p
- hsa-miR-200b-3p
- hsa-miR-140-3p
- hsa-miR-7-2-3p
- hsa-miR-342-3p
- hsa-miR-888-3p
- hsa-miR-33a-3p
- hsa-miR-186-3p
- hsa-miR-338-3p
- hsa-miR-513b-5p
- hsa-miR-105-3p
- hsa-miR-495-3p
- hsa-miR-3130-3p
- hsa-miR-1305
- hsa-miR-32-3p
- hsa-miR-146a-3p
- hsa-miR-520d-3p
- hsa-miR-373-3p
- hsa-miR-22-3p
- hsa-miR-875-3p
- hsa-miR-513a-3p
- hsa-miR-616-3p
- hsa-miR-4272
- hsa-miR-561-3p
- hsa-miR-1252-5p
- hsa-miR-625-3p
- hsa-miR-1304-5p
- hsa-miR-3142
- hsa-miR-550a-3p
- hsa-miR-421
- hsa-miR-770-5p
- hsa-miR-371a-3p
- hsa-miR-600
- hsa-miR-3065-3p
- hsa-miR-411-3p
- hsa-miR-200c-3p
- hsa-miR-7-1-3p
- hsa-miR-379-3p
- hsa-miR-4282
- hsa-miR-606
- hsa-miR-524-3p
- hsa-miR-567
